Organism: Homo sapiens
Source: Enrichr library Pfam InterPro Domains
Set type: genes whose proteins contain a domain or belong to a family
Resource: ftp://ftp.ebi.ac.uk/pub/databases/interpro/

Genes (19):
AGGF1, CHERP, CMTR1, GPANK1, GPATCH2, GPATCH3, GPATCH4, GPKOW, IPR000467, NKRF, PINX1, RBM17, RBM5, RBM6, SON, SUGP1, SUGP2, TFIP11, ZGPAT

Gene set: G patch
